# PMC6756037-41375 2019 392 MOESM8 ESM.xlsx-MBC Dn And EZH2o In prePB PB-Unnamed 2

Organism: Homo sapiens
Source: Enrichr library Rummagene signatures
Set type: gene sets mined from supplementary tables of open-access papers
Resource: https://rummagene.com/

Labelled down (127):
- MRPS31 (mitochondrial ribosomal protein S31)
- H2AC8 (H2A clustered histone 8)
- LIG3 (DNA ligase 3)
- BLNK (B cell linker)
- TXNDC9 (thioredoxin domain containing 9)
- UBE2C (ubiquitin conjugating enzyme E2 C)
- PLK1 (polo like kinase 1)
- H2BC5 (H2B clustered histone 5)
- CLTC (clathrin heavy chain)
- TP73 (tumor protein p73)
- DTL (denticleless E3 ubiquitin protein ligase adapter)
- SLC7A1 (solute carrier family 7 member 1)
- PRDX2 (peroxiredoxin 2)
- MPHOSPH9 (M-phase phosphoprotein 9)
- DDX19A (DEAD-box helicase 19A)
- POLR3G (RNA polymerase III subunit G)
- MRPL13 (mitochondrial ribosomal protein L13)
- MTX2 (metaxin 2)
- POLR1G (RNA polymerase I subunit G)
- RRM1 (ribonucleotide reductase catalytic subunit M1)
- EXO1 (exonuclease 1)
- UBE2K (ubiquitin conjugating enzyme E2 K)
- MTIF2 (mitochondrial translational initiation factor 2)
- LIN52 (lin-52 DREAM MuvB core complex component)
- H2AC4 (H2A clustered histone 4)
- RPN2 (ribophorin II)
- PITPNA (phosphatidylinositol transfer protein alpha)
- ABHD3 (abhydrolase domain containing 3, phospholipase)
- SMC2 (structural maintenance of chromosomes 2)
- DIAPH3 (diaphanous related formin 3)
- DNAJC24 (DnaJ heat shock protein family (Hsp40) member C24)
- REEP3 (receptor accessory protein 3)
- RAD51AP1 (RAD51 associated protein 1)
- ZMPSTE24 (zinc metallopeptidase STE24)
- KLHDC3 (kelch domain containing 3)
- AK2 (adenylate kinase 2)
- XRCC4 (X-ray repair cross complementing 4)
- NUP133 (nucleoporin 133)
- TRIM27 (tripartite motif containing 27)
- RAD51C (RAD51 paralog C)
- SLC1A4 (solute carrier family 1 member 4)
- KIF2A (kinesin family member 2A)
- DHFR2 (dihydrofolate reductase 2)
- ME2 (malic enzyme 2)
- CSNK2A3 (casein kinase 2 alpha 3)
- PSMB3 (proteasome 20S subunit beta 3)
- RAB23 (RAB23, member RAS oncogene family)
- NCAPG2 (non-SMC condensin II complex subunit G2)
- CHMP5 (charged multivesicular body protein 5)
- CDC7 (cell division cycle 7)
- PPP2R1B (protein phosphatase 2 scaffold subunit Abeta)
- PRKDC (protein kinase, DNA-activated, catalytic subunit)
- CCPG1 (cell cycle progression 1)
- MND1 (meiotic nuclear divisions 1)
- LSM6 (LSM6 homolog, U6 small nuclear RNA and mRNA degradation associated)
- CCND2 (cyclin D2)
- TTK (TTK protein kinase)
- E2F2 (E2F transcription factor 2)
- ITGA4 (integrin subunit alpha 4)
- PRMT1 (protein arginine methyltransferase 1)
- WDHD1 (WD repeat and HMG-box DNA binding protein 1)
- BUB1B (BUB1 mitotic checkpoint serine/threonine kinase B)
- PDCD6IP (programmed cell death 6 interacting protein)
- CSNK2A1 (casein kinase 2 alpha 1)
- TTI1 (TELO2 interacting protein 1)
- JMJD1C (jumonji domain containing 1C)
- BRCA1 (BRCA1 DNA repair associated)
- GOT1 (glutamic-oxaloacetic transaminase 1)
- SAE1 (SUMO1 activating enzyme subunit 1)
- CENPF (centromere protein F)
- RBBP4 (RB binding protein 4, chromatin remodeling factor)
- MAPK13 (mitogen-activated protein kinase 13)
- CHAF1A (chromatin assembly factor 1 subunit A)
- TUBGCP4 (tubulin gamma complex component 4)
- CEP57L1 (centrosomal protein 57 like 1)
- TRIP4 (thyroid hormone receptor interactor 4)
- UBE2D2 (ubiquitin conjugating enzyme E2 D2)
- PDCD2 (programmed cell death 2)
- MINPP1 (multiple inositol-polyphosphate phosphatase 1)
- ATP5PF (ATP synthase peripheral stalk subunit F6)
- POLA2 (DNA polymerase alpha 2, accessory subunit)
- SAC3D1 (SAC3 domain containing 1)
- DHFR (dihydrofolate reductase)
- SUCLA2 (succinate-CoA ligase ADP-forming subunit beta)
- FBXO43 (F-box protein 43)
- IRF2 (interferon regulatory factor 2)
- SCYL3 (SCY1 like pseudokinase 3)
- TST (thiosulfate sulfurtransferase)
- HMGB3 (high mobility group box 3)
- PARP1 (poly(ADP-ribose) polymerase 1)
- TRIM14 (tripartite motif containing 14)
- AGPS (alkylglycerone phosphate synthase)
- TMPO (thymopoietin)
- TMEM250 (transmembrane protein 250)
- YWHAG (tyrosine 3-monooxygenase/tryptophan 5-monooxygenase activation protein gamma)
- JPT1 (Jupiter microtubule associated homolog 1)
- ATXN3 (ataxin 3)
- NCBP2 (nuclear cap binding protein subunit 2)
- NCBP2L (nuclear cap binding protein subunit 2 like)
- RAD54B (RAD54 homolog B)
- CKS2 (CDC28 protein kinase regulatory subunit 2)
- AURKA (aurora kinase A)
- EXOSC7 (exosome component 7)
- CSE1L (chromosome segregation 1 like)
- DUSP7 (dual specificity phosphatase 7)
- TM9SF4 (transmembrane 9 superfamily member 4)
- UBFD1 (ubiquitin family domain containing 1)
- JRK (Jrk helix-turn-helix protein)
- SEH1L (SEH1 like nucleoporin)
- SEC31A (SEC31 homolog A, COPII component)
- MIF (macrophage migration inhibitory factor)
- PRDX4 (peroxiredoxin 4)
- AQP3 (aquaporin 3 (Gill blood group))
- NUF2 (NUF2 component of NDC80 kinetochore complex)
- DNAJB6 (DnaJ heat shock protein family (Hsp40) member B6)
- TSFM (Ts translation elongation factor, mitochondrial)
- DET1 (DET1 partner of COP1 E3 ubiquitin ligase)
- MRE11 (MRE11 double strand break repair nuclease)
- MITD1 (microtubule interacting and trafficking domain containing 1)
- GSTCD (glutathione S-transferase C-terminal domain containing)
- BRMS1L (BRMS1 like transcriptional repressor)
- ELK3 (ETS transcription factor ELK3)
- MYB (MYB proto-oncogene, transcription factor)
- TEDC2 (tubulin epsilon and delta complex 2)
- RAD54L (RAD54 like)
- TXLNA (taxilin alpha)
- PRPSAP2 (phosphoribosyl pyrophosphate synthetase associated protein 2)

Study: PMC6756037
